Disease: Y-linked spermatogenic failure 2
Species: Homo sapiens
Database: Rat Genome Database disease ontology annotations
Description: A spermatogenic failure that is characterized by nonobstroctive azoospermia or oligozoospermia that has material basis in interstitial deletions on the Yq11.221 chromosomal region.
Identifier: DOID:0070187
Synonyms: HYPOSPERMATOGENESIS, NONOBSTRUCTIVE, Y-LINKED; nonobstructive azoospermia, Y-linked; nonobstructive spermatogenic failure, Y-linked; SPGFY2; Y-linked nonobstructive oligospermia; Y-linked nonobstructive oligozoospermia
Parent terms: is a Y-linked monogenic disease; is a spermatogenic failure
Evidence codes: EXP inferred from experiment; IAGP association of genotype and phenotype

Genes annotated directly (2):
- CFTR (CF transmembrane conductance regulator): IAGP from ClinVar PMID:11186891; IAGP from ClinVar PMID:25741868
- USP9Y (ubiquitin specific peptidase 9 Y-linked): EXP from CTD; IAGP from ClinVar; IAGP from OMIM; 1 more

Genes annotated directly: EXP from CTD (15):
BPY2 CDY1 CDY2A DAZ1 DAZ2 DAZ3 DDX3Y HSFY1 KDM5D PRY PRY2 RBMY1A1 RPS4Y2 VCY XKRY
